Organism: Mus musculus
Source: MSigDB 2026.2.Mm, GO biological process

Members (8):
Areg, Btc, Egf, Egfr, Erbb2, Ereg, Hbegf, Tgfa

Set: GOBP_ERBB2_EGFR_SIGNALING_PATHWAY
ERBB2-EGFR signaling pathway
Exact source: GO:0038134
